Organism: Homo sapiens
Source: Gene Ontology annotations
Aspect: biological process
Evidence codes: IMP mutant phenotype

Genes annotated directly (1):
- RIC1 (RIC1 partner of RAB6A GEF complex): involved in, IMP PMID:31932796

Further genes annotated to more specific terms (7):
- BMP2 (bone morphogenetic protein 2)
- ADTRP (androgen dependent TFPI regulating protein)
- TNFRSF1B (TNF receptor superfamily member 1B)
- TNFRSF1A (TNF receptor superfamily member 1A)
- NOTCH1 (notch receptor 1)
- RGCC (regulator of cell cycle)
- IER3IP1 (immediate early response 3 interacting protein 1)

GO term: regulation of extracellular matrix constituent secretion
Any process that modulates the rate, frequency, or extent of the controlled release of molecules that form the extracellular matrix, including carbohydrates and glycoproteins by a cell or a group of cells.
Identifier: GO:0003330
Parent terms: is a regulation of extracellular matrix organization; is a regulation of secretion by cell
Regulates: regulates extracellular matrix constituent secretion
Child terms with annotated genes: positive regulation of extracellular matrix constituent secretion (3); negative regulation of extracellular matrix constituent secretion (4)
